# metathoracic tibial sense organ

Organism: Drosophila melanogaster
Source: Alliance of Genome Resources curated wild-type expression

An oval sense organ in the dorsal, proximal metathoracic tibia. It is composed of 4 sensilla campaniform.

Genes expressed here (1):
- dsx (doublesex): (adult stage, in situ reporter) PMID:24991959

Identifier: FBbt:00110810
Parent terms: is a metathoracic leg sensillum; is a external sensillum; part of metathoracic tibia
